# iron ion binding

Organism: Canis lupus familiaris
Source: Gene Ontology annotations
Aspect: molecular function
Evidence codes: IBA biological aspect of ancestor; IEA electronic annotation; ISS sequence or structural similarity

Binding to an iron (Fe) ion.

Genes annotated directly (5):
- DPH3 (diphthamide biosynthesis 3): enables, IBA
- FTL (ferritin light chain): enables, ISS
- ISCA2 (iron-sulfur cluster assembly 2): enables, IBA; IEA
- PPP1CA (protein phosphatase 1 catalytic subunit alpha): enables, ISS
- SCD5 (stearoyl-CoA desaturase 5): enables, IBA; IEA

Genes annotated directly: enables, IEA (131):
A0A8I3NLQ4 A0A8I3PBT3 A0A8I3PP56 A0A8I3Q042 A0A8I3S2G2 ADI1 ADO AGMO ALKBH1 ALKBH2 ALKBH3 ALKBH6 ALKBH8 ALOX12 ALOX12B ALOX15 ALOX15B ALOX5 ALOXE3 AOX2 AOX4 BBOX1 CDK5RAP1 CDKAL1 CDO1
CYB561 CYB561A3 CYBRD1 CYGB CYP11A1 CYP11B1 CYP17A1 CYP19A1 CYP1A1 CYP1A2 CYP1B1 CYP20A1 CYP21A2 CYP24A1 CYP26A1 CYP26B1 CYP26C1 CYP27A1 CYP27B1 CYP27C1 CYP2A13 CYP2A7 CYP2B6 CYP2C18 CYP2C41
CYP2D15 CYP2D6 CYP2E1 CYP2F1 CYP2J2 CYP2S1 CYP2U1 CYP2W1 CYP39A1 CYP3A12 CYP46A1 CYP4A11 CYP4A37 CYP4B1 CYP4F22 CYP4V2 CYP4X1 CYP51A1 CYP7A1 CYP7B1 CYP8B1 EGLN1 EGLN2 EGLN3 FA2H
FAXDC2 FBXL5 FECH HAAO HBA HBQ1 ISCU JMJD6 KDM7A LCN2 LOC100688697 LOC100855634 LOC102153215 LOC102154725 LOC119863926 LOC119865014 LOC119868939 LOC119871841 LOC119875773 LOC119876349 LOC476453 LOC484492 LOC610105 LTF MIOX
NFU1 OGFOD1 OGFOD2 OGFOD3 P3H1 P3H2 P3H3 P4HA1 P4HA2 P4HA3 P4HTM PAH PHF2 PLOD1 PLOD2 PLOD3 PPEF1 PPEF2 PTGIS RIOX1 RIOX2 SC5D SCD TBXAS1 TET1
TH TMLHE TPH1 TPH2 TYW5 XDH

Further genes annotated to more specific terms (20):
- LOC119868428 (ferritin light chain-like)
- A0A8I3NVC2
- LOC119878918 (ferritin heavy chain-like)
- FXN (frataxin)
- HIF1AN (hypoxia inducible factor 1 subunit alpha inhibitor)
- A0A8I3P4S2
- TET2 (tet methylcytosine dioxygenase 2)
- SNCA (synuclein alpha)
- LOC484507 (ferritin light chain-like)
- LOC102154317 (ferritin light chain-like)
- A0A8I3S221
- A0A8I3PJ77
- LOC608550 (ferritin heavy chain-like)
- LOC119877428 (ferritin heavy chain-like)
- A0A8I3P3K6
- A0A8I3MXD9
- A0A8I3NVK3
- FTH1 (ferritin heavy chain 1)
- PHYH
- FTO (FTO alpha-ketoglutarate dependent dioxygenase)

Identifier: GO:0005506
Synonyms: iron binding
Parent terms: is a transition metal ion binding
Child terms with annotated genes: ferrous iron binding (30); ferric iron binding (17)
